Disease: Spondyloepiphyseal Dysplasia Tarda, X-Linked
Species: Homo sapiens
Database: DisGeNET, all sources
UMLS: C3541456
Class: Congenital Abnormality

Score 0.3 or more (16):
- TRAPPC2 (trafficking protein particle complex subunit 2)
- COL2A1 (collagen type II alpha 1 chain)
- BCL2 (BCL2 apoptosis regulator)
- COL9A1 (collagen type IX alpha 1 chain)
- COL11A1 (collagen type XI alpha 1 chain)
- FLNA (filamin A)
- FLT1 (fms related receptor tyrosine kinase 1)
- GLB1 (galactosidase beta 1)
- HSPG2 (heparan sulfate proteoglycan 2)
- KDR (kinase insert domain receptor)
- VEGFA (vascular endothelial growth factor A)
- CHST3 (carbohydrate sulfotransferase 3)
- ADAMTSL2 (ADAMTS like 2)
- DLL3 (delta like canonical Notch ligand 3)
- SOST (sclerostin)
- TRPV4 (transient receptor potential cation channel subfamily V member 4)

Score 0.1 to 0.3 (1):
TRAPPC2B

Score below 0.1, mostly text-mined (3):
- STX5 (syntaxin 5)
- TRAPPC9 (trafficking protein particle complex subunit 9)
- ZNF547 (zinc finger protein 547)
